Set: HP_ABNORMALITY_OF_THE_PUBIC_HAIR
Species: Homo sapiens
Database: MSigDB 2026.2.Hs, Human Phenotype Ontology
Description: Abnormality of the pubic hair. Abnormality of the growth of the pubic hair. Pubic hair is part of the secondary sexual hair, which normally ensues during puberty. [https://orcid.org/0009-0006-4530-3154]
Exact source: HP:0100133

Members (72):
- WDR11 (WD repeat domain 11)
- TP63 (tumor protein p63)
- KRT74 (keratin 74)
- FOXL2 (forkhead box L2)
- LHB (luteinizing hormone subunit beta)
- BMP15 (bone morphogenetic protein 15)
- ANOS1 (anosmin 1)
- MAP3K1 (mitogen-activated protein kinase kinase kinase 1)
- TAC3 (tachykinin precursor 3)
- CYB5A (cytochrome b5 type A)
- RPL21 (ribosomal protein L21)
- EPS8L3 (EPS8 signaling adaptor L3)
- ESR1 (estrogen receptor 1)
- ZSWIM7 (zinc finger SWIM-type containing 7)
- BNC1 (basonuclin zinc finger protein 1)
- MRPS22 (mitochondrial ribosomal protein S22)
- CHD7 (chromodomain helicase DNA binding protein 7)
- GJB6 (gap junction protein beta 6)
- HLA-DRA (major histocompatibility complex, class II, DR alpha)
- GNRHR (gonadotropin releasing hormone receptor)
- SRA1 (steroid receptor RNA activator 1)
- GJB2 (gap junction protein beta 2)
- MDM2 (MDM2 proto-oncogene)
- DHX37 (DEAH-box helicase 37)
- FLRT3 (fibronectin leucine rich transmembrane protein 3)
- PROKR2 (prokineticin receptor 2)
- NR5A1 (nuclear receptor subfamily 5 group A member 1)
- COL17A1 (collagen type XVII alpha 1 chain)
- HR (HR lysine demethylase and nuclear receptor corepressor)
- KCTD1 (potassium channel tetramerization domain containing 1)
- ORC6 (origin recognition complex subunit 6)
- CYP17A1 (cytochrome P450 family 17 subfamily A member 1)
- SPRY4 (sprouty RTK signaling antagonist 4)
- ZFPM2 (zinc finger protein, FOG family member 2)
- SPIDR (scaffold protein involved in DNA repair)
- CCDC141 (coiled-coil domain containing 141)
- POLR3H (RNA polymerase III subunit H)
- KISS1R (KISS1 receptor)
- FEZF1 (FEZ family zinc finger 1)
- DUSP6 (dual specificity phosphatase 6)
- SOX10 (SRY-box transcription factor 10)
- FIGLA (folliculogenesis specific bHLH transcription factor)
- FSHR (follicle stimulating hormone receptor)
- LSS (lanosterol synthase)
- HS6ST1 (heparan sulfate 6-O-sulfotransferase 1)
- TACR3 (tachykinin receptor 3)
- PSMC3IP (PSMC3 interacting protein)
- FSHB (follicle stimulating hormone subunit beta)
- WWOX (WW domain containing oxidoreductase)
- CDSN (corneodesmosin)
- SRY (sex determining region Y)
- PPP2R3C (protein phosphatase 2 regulatory subunit B''gamma)
- NSMF (NMDA receptor synaptonuclear signaling and neuronal migration factor)
- FGF17 (fibroblast growth factor 17)
- KISS1 (KiSS-1 metastasis suppressor)
- AR (androgen receptor)
- FGF8 (fibroblast growth factor 8)
- NUP107 (nucleoporin 107)
- APCDD1 (APC down-regulated 1)
- NR0B1 (nuclear receptor subfamily 0 group B member 1)
- MSH4 (mutS homolog 4)
- SOX9 (SRY-box transcription factor 9)
- PROK2 (prokineticin 2)
- VAMP7 (vesicle associated membrane protein 7)
- GNRH1 (gonadotropin releasing hormone 1)
- AXL (AXL receptor tyrosine kinase)
- SEMA3A (semaphorin 3A)
- SEMA3E (semaphorin 3E)
- WT1 (WT1 transcription factor)
- GATA4 (GATA binding protein 4)
- FGFR1 (fibroblast growth factor receptor 1)
- ITGB4 (integrin subunit beta 4)
